Organism: Danio rerio
Source: Gene Ontology annotations
Aspect: molecular function
Evidence codes: IBA biological aspect of ancestor; ISS sequence or structural similarity

Genes annotated directly (2):
- atg3 (autophagy related 3): enables, ISS
- atg5 (ATG5 autophagy related 5 homolog (S. cerevisiae)): contributes to, IBA

GO term: Atg8-family ligase activity
Catalysis of the covalent attachment of the ubiquitin-like protein Atg8 family modifier to phosphatidylethanolamine or phosphatidylserine on a membrane.
Identifier: GO:0019776
Synonyms: APG8 ligase activity; Atg8-like ligase activity
Parent terms: is a ubiquitin-like protein ligase activity
